Organism: Homo sapiens
Source: Enrichr library Virus-Host PPI P-HIPSTer 2020
Set type: human proteins that interact, or are predicted to interact, with a virus or viral protein
Resource: http://phipster.org/

Genes (63):
- APP (amyloid beta precursor protein)
- ARHGEF4 (Rho guanine nucleotide exchange factor 4)
- ATM (ATM serine/threonine kinase)
- B2M (beta-2-microglobulin)
- BAG3 (BAG cochaperone 3)
- BRCA1 (BRCA1 DNA repair associated)
- CD101 (CD101 molecule)
- CD8A (CD8 subunit alpha)
- CD8B (CD8 subunit beta)
- CDH1 (cadherin 1)
- CTLA4 (cytotoxic T-lymphocyte associated protein 4)
- CTNNB1 (catenin beta 1)
- EGFR (epidermal growth factor receptor)
- EP300 (EP300 lysine acetyltransferase)
- ESR1 (estrogen receptor 1)
- EZR (ezrin)
- FN1 (fibronectin 1)
- GPA33 (glycoprotein A33)
- GRB2 (growth factor receptor bound protein 2)
- GRK2 (G protein-coupled receptor kinase 2)
- HAPLN1 (hyaluronan and proteoglycan link protein 1)
- HSP90AA1 (heat shock protein 90 alpha family class A member 1)
- HSP90AB1 (heat shock protein 90 alpha family class B member 1)
- HSPA4 (heat shock protein family A (Hsp70) member 4)
- HSPA8 (heat shock protein family A (Hsp70) member 8)
- ICOS (inducible T cell costimulator)
- IGSF8 (immunoglobulin superfamily member 8)
- IGSF9 (immunoglobulin superfamily member 9)
- ITGA4 (integrin subunit alpha 4)
- ITGB3 (integrin subunit beta 3)
- KIR3DS1 (killer cell immunoglobulin like receptor, three Ig domains and short cytoplasmic tail 1)
- LILRB1 (leukocyte immunoglobulin like receptor B1)
- LILRB2 (leukocyte immunoglobulin like receptor B2)
- MPZ (myelin protein zero)
- MPZL2 (myelin protein zero like 2)
- MPZL3 (myelin protein zero like 3)
- MSN (moesin)
- MXRA8 (matrix remodeling associated 8)
- PDCD1 (programmed cell death 1)
- PSMD1 (proteasome 26S subunit, non-ATPase 1)
- PSME3 (proteasome activator subunit 3)
- PTK2 (protein tyrosine kinase 2)
- RAD23B (RAD23 nucleotide excision repair protein B)
- SIRPA (signal regulatory protein alpha)
- SIRPB2 (signal regulatory protein beta 2)
- SMAD3 (SMAD family member 3)
- SQSTM1 (sequestosome 1)
- SRC (SRC proto-oncogene, non-receptor tyrosine kinase)
- STAT1 (signal transducer and activator of transcription 1)
- STAT3 (signal transducer and activator of transcription 3)
- TLN1 (talin 1)
- TREM2 (triggering receptor expressed on myeloid cells 2)
- TRGV3 (T cell receptor gamma variable 3)
- TRIM28 (tripartite motif containing 28)
- TTN (titin)
- UBC (ubiquitin C)
- UBD (ubiquitin like modifier D)
- VARS1 (valyl-tRNA synthetase 1)
- VCAM1 (vascular cell adhesion molecule 1)
- VPREB3 (V-set pre-B cell surrogate light chain 3)
- VSTM4 (V-set and transmembrane domain containing 4)
- YWHAE (tyrosine 3-monooxygenase/tryptophan 5-monooxygenase activation protein epsilon)
- YWHAZ (tyrosine 3-monooxygenase/tryptophan 5-monooxygenase activation protein zeta)

Gene list: Dengue virus 3 envelope protein E (gene: flavivirus polyprotein)
